Organism: Homo sapiens
Source: miEAA, miRTarBase mature

microRNAs (31):
- hsa-miR-6736-3p
- hsa-miR-4772-3p
- hsa-miR-7-5p
- hsa-miR-216a-5p
- hsa-miR-1247-3p
- hsa-miR-6890-3p
- hsa-miR-516b-3p
- hsa-miR-616-5p
- hsa-miR-4685-3p
- hsa-miR-6728-3p
- hsa-miR-6867-3p
- hsa-miR-371b-5p
- hsa-miR-455-3p
- hsa-miR-7113-3p
- hsa-miR-4287
- hsa-miR-6787-3p
- hsa-miR-3613-3p
- hsa-miR-373-5p
- hsa-miR-6516-5p
- hsa-miR-1255b-2-3p
- hsa-miR-516a-3p
- hsa-miR-888-5p
- hsa-miR-3160-5p
- hsa-miR-7162-5p
- hsa-let-7b-5p
- hsa-miR-21-5p
- hsa-miR-124-3p
- hsa-miR-92a-3p
- hsa-miR-133a-3p
- hsa-miR-2115-5p
- hsa-miR-1304-3p

microRNA set: RFFL
